microRNA set: FKBP1A
Species: Homo sapiens
Database: miEAA, NPInter mature

microRNAs (122):
- hsa-miR-106a-3p
- hsa-miR-1202
- hsa-miR-1229-3p
- hsa-miR-1243
- hsa-miR-1265
- hsa-miR-1275
- hsa-miR-1294
- hsa-miR-1296-5p
- hsa-miR-1304-5p
- hsa-miR-130a-3p
- hsa-miR-130b-3p
- hsa-miR-1321
- hsa-miR-135a-5p
- hsa-miR-135b-3p
- hsa-miR-137-3p
- hsa-miR-140-3p
- hsa-miR-142-3p
- hsa-miR-149-3p
- hsa-miR-151a-3p
- hsa-miR-154-3p
- hsa-miR-15a-3p
- hsa-miR-15b-3p
- hsa-miR-16-1-3p
- hsa-miR-183-3p
- hsa-miR-185-3p
- hsa-miR-186-3p
- hsa-miR-1910-5p
- hsa-miR-1912-3p
- hsa-miR-1915-3p
- hsa-miR-195-3p
- hsa-miR-200a-3p
- hsa-miR-20b-3p
- hsa-miR-21-3p
- hsa-miR-218-1-3p
- hsa-miR-224-3p
- hsa-miR-25-3p
- hsa-miR-2909
- hsa-miR-297
- hsa-miR-301a-3p
- hsa-miR-301b-3p
- hsa-miR-30a-3p
- hsa-miR-30b-3p
- hsa-miR-30c-1-3p
- hsa-miR-30d-3p
- hsa-miR-30e-3p
- hsa-miR-3119
- hsa-miR-3120-3p
- hsa-miR-3125
- hsa-miR-3132
- hsa-miR-3142
- hsa-miR-3151-5p
- hsa-miR-3154
- hsa-miR-3158-3p
- hsa-miR-3163
- hsa-miR-3173-3p
- hsa-miR-3179
- hsa-miR-32-3p
- hsa-miR-3202
- hsa-miR-330-3p
- hsa-miR-331-3p
- hsa-miR-338-3p
- hsa-miR-33a-3p
- hsa-miR-34b-3p
- hsa-miR-34c-3p
- hsa-miR-363-3p
- hsa-miR-367-3p
- hsa-miR-373-3p
- hsa-miR-376c-3p
- hsa-miR-377-3p
- hsa-miR-412-3p
- hsa-miR-421
- hsa-miR-424-3p
- hsa-miR-4257
- hsa-miR-4261
- hsa-miR-4266
- hsa-miR-4270
- hsa-miR-4271
- hsa-miR-4291
- hsa-miR-4300
- hsa-miR-4310
- hsa-miR-432-3p
- hsa-miR-4325
- hsa-miR-4328
- hsa-miR-4329
- hsa-miR-448
- hsa-miR-450b-3p
- hsa-miR-454-3p
- hsa-miR-487a-3p
- hsa-miR-495-3p
- hsa-miR-497-3p
- hsa-miR-505-3p
- hsa-miR-513a-3p
- hsa-miR-522-3p
- hsa-miR-526b-3p
- hsa-miR-545-3p
- hsa-miR-548a-3p
- hsa-miR-548d-3p
- hsa-miR-548e-3p
- hsa-miR-548f-3p
- hsa-miR-570-3p
- hsa-miR-590-3p
- hsa-miR-610
- hsa-miR-624-3p
- hsa-miR-625-3p
- hsa-miR-629-3p
- hsa-miR-637
- hsa-miR-641
- hsa-miR-650
- hsa-miR-6835-3p
- hsa-miR-6838-5p
- hsa-miR-7-1-3p
- hsa-miR-7-2-3p
- hsa-miR-765
- hsa-miR-877-3p
- hsa-miR-885-3p
- hsa-miR-890
- hsa-miR-891a-5p
- hsa-miR-920
- hsa-miR-922
- hsa-miR-92a-1-5p
- hsa-miR-92b-3p
- hsa-miR-933
